Transcription factor: ZNF664 (zinc finger protein 664)
Species: Homo sapiens
Database: ChEA3 tissue library, pancreas
Content: genes co-expressed with the factor in samples of this tissue

Co-expressed genes (300):
SPIN1, UNC119B, ATXN1L, PRDM4, NCKAP1, CMTM4, SCAMP5, WASL, BPNT2, DYNLL2, CSDE1, RTL6, SCARB2, API5, ZMYND11, CCDC47, FOXJ3, PPP2CB, ATXN7L3B, GNB1, UBL3, LAMP2, ARPP19, ZNF853, UBE2J1,
ABHD2, RNF6, TBC1D9, RAD23B, FAM168B, MAGEE1, ZFAND5, TGOLN2, RAB14, GOLPH3, UBE2K, CTDSP2, ARCN1, G3BP2, PTPN11, CDC50A, MORF4L1, BMI1, TRAM1, UBQLN1, NUS1, PPM1B, WDR82, CUL3, SAP30L,
SETD7, TM9SF3, SRXN1, TATDN2, CCNY, PRSS44P, TNKS2, CYB561D1, SYT11, FEM1B, ARL8B, GABARAPL1, DENND6A, ANKRD18EP, FUBP3, MAPKAPK2, PGRMC2, GNS, TMED7, SLC25A46, SLC23A2, KLHDC10, SORT1, ATRN, PAFAH1B1,
FHIP2A, MFSD6, SOCS5, MYO1B, TOP2B, LSM14A, IL6ST, POLR2B, KIF3B, SEC63, ATMIN, MACO1, PRRC1, ECPAS, GPR107, ATP6V1B2, OSBP, GOLM2, TWF1, HIPK1, RYBP, IDS, HNRNPK, CTD-2331H12.5, NR1D2,
RAB39B, UFL1, TMEM167B, ZFP91, BCL2L11, USP38, KIAA0232, MYO1D, STX3, BEND7, EGLN1, PEX5, PDIA3, FBXW11, WLS, MAGEL2, JAK1, TM9SF2, TPRG1L, RPS6KA3, LEMD3, SH3GLB1, GCLC, SRPRA, ACVR1B,
SLC39A6, RGL1, KLF11, SNX9, SLC6A6, FBXO21, DCTN4, CAPN7, GSK3B, TUNAR, ACVR1, USP7, RCBTB1, AMIGO1, CTC-559E9.9, LONRF1, C20orf202, SMAD4, MTMR6, TEF, SNX18, RNF19B, PTBP3, IFT70A, CLCN3,
KDR, BCL2L2, RAPH1, DYRK2, RRAGC, CLTC, SMARCE1, CERK, DPP8, ZBTB6, TMBIM6, MARCHF8, KLHL2, GOLGA5, PNMA1, KIAA0408, GLIS3, ZNF317, MEGF9, HNRNPH2, SUSD6, GNA13, PCDHB7, PKD2, SPOPL,
EPC2, RNF103, ARF3, ATP6V0A1, FAM8A1, CDC50B, ARNT2, CLDN12, CDC42, CLGN, MTMR3, PJA2, ALPK3, TMX4, ZNF697, PLPP6, PITPNA, SC5D, SZRD1, SAMTOR, CSRNP2, RAB5A, SELENOI, SLC39A7, VAMP3,
GSR, MAP3K2, ATP1B1, MRFAP1, SS18, NR3C2, PDCD6IP, FYTTD1, PCDHB3, IFNGR1, SERINC1, TSHZ1, ILRUN, XKR7, UBE3C, OR2C3, CTNNA1, ZRANB1, PLEKHB2, RNF185, GNG12, CREBL2, CYP7B1, XPR1, GPAT4,
CACNG5, C2orf69, SUCO, ZFAND3, NAP1L2, PHC2, PCDHB10, CFAP97, JAZF1, RCAN2, GTF3C4, ENPP4, PPM1L, SHISAL1, VPS54, MAPK1, ARHGAP44, ADORA2BP1, LHFPL2, C6orf89, HSP90B1, WASF3, GPRASP3, LIG4, SOWAHA,
DUSP3, SEC24D, EDEM1, COBL, ZNF770, EIF4B, EIF4EBP2, FRS2, CD93, EIF3L, CPLX2, CPNE3, DDX3X, RCAN3, RNF11, PPP1CB, SOCS7, SCRN1, HIPK3, TP53INP2, SCAF8, CGGBP1, BLTP3B, NUDT12, ENSA,
WBP11, GNAS, SIK3, FOXO1, DUSP16, NPTN, PCDHB12, ATP13A3, DNAJC6, SARAF, BACE1, RP11-554D14.2, TSPYL4, IP6K1, GABRB3, PLEKHF2, EFL1, EAF1, NRAS, ATAD1, MEF2A, CH17-140K24.5, PPP6C, GGA2, YTHDF3
